Organism: Homo sapiens
Source: Human Phenotype Ontology gene annotations

Genes with this phenotype in their diseases (3):
- PIGL (phosphatidylinositol glycan anchor biosynthesis class L): CHIME syndrome (OMIM:280000)
- PANK2 (pantothenate kinase 2): Atypical pantothenate kinase-associated neurodegeneration (ORPHA:216873, frequent)
- SPTBN1 (spectrin beta, non-erythrocytic 1): developmental delay, impaired speech, and behavioral abnormalities (OMIM:619475, 1/29)

Phenotype: Violent behavior
Conduct and/or behavior, both verbal and non-verbal, including but not limited to verbal and/or physical aggression, attacks, threats, harassment, intimidation, and other disruptive behaviors in any form or through any medium, that cause or have the potential to cause a reasonable person to fear physical harm from any individual(s) or group(s) towards any person(s) or property. This is commonly defined as a violent act characterized by the use of physical force, anger, or sudden intense activity.
Identifier: HP:0008760
Synonyms: Violent behaviour
Parent terms: is a Aggressive behavior
